Organism: Danio rerio
Source: FishEnrichr library GO Biological Process GeneRIF Predicted zscore
Set type: genes predicted for the term from their co-expression with genes already linked to it

Genes (85):
- ackr3b (atypical chemokine receptor 3b)
- akap12b (A-kinase anchoring protein 12b)
- amotl2a (angiomotin like 2a)
- apela (apelin receptor early endogenous ligand)
- aplnrb (apelin receptor b)
- asb11 (ankyrin repeat and SOCS box containing 11)
- bmp2b (bone morphogenetic protein 2b)
- brd2a (bromodomain containing 2a)
- ccdc80 (coiled-coil domain containing 80)
- ccnd1 (cyclin D1)
- ccne1 (cyclin E1)
- cdh1 (cadherin 1, type 1, E-cadherin (epithelial))
- cdh5 (cadherin 5)
- cdt1 (chromatin licensing and DNA replication factor 1)
- crip2 (cysteine rich protein 2)
- ctcf (CCCTC-binding factor (zinc finger protein))
- ctnna1 (catenin alpha 1)
- ddx39ab (DExD-box helicase 39Ab)
- dkc1 (dyskerin pseudouridine synthase 1)
- dusp6 (dual specificity phosphatase 6)
- dvl2 (dishevelled segment polarity protein 2)
- ednraa (endothelin receptor type Aa)
- efnb2b (ephrin B2b)
- eif4ebp3l (eukaryotic translation initiation factor 4E binding protein 3, like)
- elavl1a (ELAV like RNA binding protein 1a)
- eng (endoglin)
- ephb4b (eph receptor B4b)
- esco2 (establishment of sister chromatid cohesion N-acetyltransferase 2)
- etv4 (ETS variant transcription factor 4)
- ezh2 (enhancer of zeste 2 polycomb repressive complex 2 subunit)
- fbl (fibrillarin rRNA 2'-O-methyltransferase)
- fermt2 (FERM domain containing kindlin 2)
- fgf3 (fibroblast growth factor 3)
- fgfr1a (fibroblast growth factor receptor 1a)
- foxh1 (forkhead box H1)
- ftr82 (finTRIM family, member 82)
- gata5 (GATA binding protein 5)
- gata6 (GATA binding protein 6)
- gpc4 (glypican 4)
- grhl3 (grainyhead like transcription factor 3)
- gsc (goosecoid)
- has2 (hyaluronan synthase 2)
- hdac1 (histone deacetylase 1)
- her7 (hairy and enhancer of split related-7)
- id1 (inhibitor of DNA binding 1, HLH protein)
- igf2b (insulin like growth factor 2b)
- ism1 (isthmin 1)
- itga5 (integrin subunit alpha 5)
- jdp2b (Jun dimerization protein 2b)
- krt8 (keratin 8)
- ltbp3 (latent transforming growth factor beta binding protein 3)
- msna (moesin a)
- mych (myelocytomatosis oncogene homolog)
- ncaph (non-SMC condensin I complex, subunit H)
- net1 (neuroepithelial cell transforming 1)
- pard6gb (par-6 family cell polarity regulator gamma b)
- pcna (proliferating cell nuclear antigen)
- pip5k1aa (phosphatidylinositol-4-phosphate 5-kinase, type I, alpha, a)
- plrg1 (pleiotropic regulator 1)
- pou5f3 (POU domain, class 5, transcription factor 3)
- rac1a (Rac family small GTPase 1a)
- ror2 (receptor tyrosine kinase-like orphan receptor 2)
- sall4 (spalt-like transcription factor 4)
- sdc4 (syndecan 4)
- serpine1 (serpin peptidase inhibitor, clade E (nexin, plasminogen activator inhibitor type 1), member 1)
- sfrp1a (secreted frizzled-related protein 1a)
- slc16a1b (solute carrier family 16 member 1b)
- slc43a1a (solute carrier family 43 member 1a)
- snai1a (snail family zinc finger 1a)
- snu13b (SNU13 homolog, small nuclear ribonucleoprotein b (U4/U6.U5))
- sox11b (SRY-box transcription factor 11b)
- sox19a (SRY-box transcription factor 19a)
- ssrp1a (structure specific recognition protein 1a)
- stm (starmaker)
- tbx16 (T-box transcription factor 16)
- tbxta (T-box transcription factor Ta)
- tgfb3 (transforming growth factor, beta 3)
- trpv4 (transient receptor potential cation channel, subfamily V, member 4)
- vgll4l (vestigial like 4 like)
- vox (ventral homeobox)
- vrtn (vertebrae development associated)
- wee1 (WEE1 G2 checkpoint kinase)
- wls (Wnt ligand secretion mediator)
- wnt11 (wingless-type MMTV integration site family, member 11)
- yap1 (Yes1 associated transcriptional regulator)

Gene set: activin receptor signaling pathway (GO:0032924)
